iModulon: fur-3 iModulon
Species: Salmonella enterica Typhimurium LT2
Database: iModulonDB, dataset core
Regulator: fur
Category: Uncharacterized
Overlap with the known regulon: precision 17%, recall 85%
Method: independent component analysis of an RNA expression compendium
Expression variance explained: 1.59%

Member genes:
- fhuA (STM0191): outer membrane protein receptor / transporter for ferrichrome, colicin M, and phages T1, T5, and phi80 [Inorganic ion transport and metabolism]
- fhuC (STM0192): hydroxymate-dependent iron transport [Coenzyme transport and metabolism]
- fhuD (STM0193): hydroxamate-dependent iron uptake [Inorganic ion transport and metabolism]
- fhuB (STM0194): hydroxamate-dependent iron uptake [Inorganic ion transport and metabolism]
- STM0363: putative transcription regulator, AraC family [Transcription]
- fes (STM0586): enterochelin esterase [Inorganic ion transport and metabolism]
- ybdZ (STM0587): putative cytoplasmic protein [Function unknown]
- fepC (STM0590): enterobactin transporter [Coenzyme transport and metabolism]
- fepG (STM0591): ferric enterobactin transporter [Inorganic ion transport and metabolism]
- fepD (STM0592): ferric enterobactin (enterochelin) transporter [Inorganic ion transport and metabolism]
- ybdA (STM0593): putative POT family transport protein [Amino acid transport and metabolism]
- fepB (STM0594): ferric enterobactin (enterochelin) transporter [Inorganic ion transport and metabolism]
- ydiE (STM1346): putative cytoplasmic protein [Inorganic ion transport and metabolism]
- tonB (STM1737): TonB [Intracellular trafficking, secretion, and vesicular transport]
- ftn (STM1935): cytoplasmic ferritin [Inorganic ion transport and metabolism]
- yojI (STM2263): putative ABC-type multidrug/protein/lipid transport system [Inorganic ion transport and metabolism]
- nrdH (STM2805): glutaredoxin-like protein [Post-translational modification, protein turnover,and chaperones]
- sitA (STM2861): fur regulated Salmonella iron transporter [Inorganic ion transport and metabolism]
- sitB (STM2862): fur regulated Salmonella iron transporter [Inorganic ion transport and metabolism]
- exbD (STM3158): uptake of enterochelin [Intracellular trafficking, secretion, and vesicular transport]
- exbB (STM3159): uptake of enterochelin [Intracellular trafficking, secretion, and vesicular transport]
- yqjH (STM3214): putative transporter [Inorganic ion transport and metabolism]
- bfd (STM3444): regulatory or redox component complexing with Bfr [Inorganic ion transport and metabolism]
- feoA (STM3505): ferrous iron transport protein A [Inorganic ion transport and metabolism]
- feoB (STM3506): ferrous iron transport protein B [Inorganic ion transport and metabolism]
- yhgG (STM3507): putative cytoplasmic protein [Transcription]
- fhuF (STM4550): ferric hydrozamate transport protein [Function unknown]
